microRNA set: serine family amino acid metabolic process (GO:0009069)
Species: Mus musculus
Database: miEAA, GO Annotations indirect mature

microRNAs (2):
- mmu-miR-124-3p
- mmu-miR-140-5p
